Disease: neurodegeneration with brain iron accumulation 7
Species: Homo sapiens
Database: GenCC gene-disease validity submissions
Identifier: MONDO:0054763

Genes (1):
- REPS1 (RALBP1 associated Eps domain containing 1): limited (unknown, Labcorp Genetics (formerly Invitae)) PMID:190000 PMID:190010; limited (autosomal recessive, PanelApp Australia) PMID:29395073
